Organism: Homo sapiens
Source: Harmonizome dataset DISEASES Text-mining Gene-Disease Association Evidence Scores
Set type: disease
Association: gene-disease associations from automated text-mining of biomedical literature
Measurement: association by text-mining

Genes (87):
CLN3, CLN6, PPT1, CLN5, CLN8, TPP1, HOOK1, DOLPP1, SLC66A1, SULT1A4, SNX4, C1QBP, SKAP2, CAPN5, ATP5MC3, ATP5MC1, BTNL9, ATP5MC2, CAPN8, CTSD, ACP2, CERS5, SULT1A1, ARHGAP21, CERS6,
ATP11A, GAD2, SULT1A3, CERS1, CYTH1, CERS4, FUT3, DUSP2, CTSH, FAM3B, CERS2, STX6, PRKCB, GGA3, M6PR, ATP5PO, SPIB, HP, HPR, ATP6V0A1, CSTB, DNAJC5, ANK3, HEXA, VPS35,
SPN, NMB, PANK1, BTG2, ARF1, GOLPH3, PVALB, LAMP1, ACLY, VDAC1, RAPGEF1, AGPS, NAGLU, KCNJ12, SBDS, SLC26A3, NDUFB11, SOD2, SLC1A3, PANK2, UQCRC2, NR4A1, NSF, EPM2A, HES5,
UBC, HGS, RPS27A, RCVRN, PTTG1, CTSS, FDPS, UBB, POU2F3, IGF2R, LAMP2, CCN1

Gene list: batten disease
